# SCAND2P

Organism: Homo sapiens
Source: miEAA, NPInter mature

microRNAs (9):
- hsa-miR-144-3p
- hsa-miR-3681-3p
- hsa-miR-221-3p
- hsa-miR-216a-3p
- hsa-miR-892c-3p
- hsa-miR-4676-3p
- hsa-miR-372-3p
- hsa-miR-876-5p
- hsa-miR-670-5p
